Transcription factor: PITX3 (paired like homeodomain 3)
Species: Homo sapiens
Database: ChEA3 tissue library, circulatory
Content: genes co-expressed with the factor in samples of this tissue

Co-expressed genes (300):
ASPHD1, C11orf24, SYN1, DOK1, TMEM198, FOXD1, NPAS1, VAX2, SYDE1, LRRC73, SCARF2, TPM2, KCNIP3, LOXL1, RIIAD1, MAP2K3, ORMDL3, PPARD, CACNG7, C1orf53, COPZ2, PRPS1, PMM1, CHPF, FNDC10,
TNFRSF12A, PIK3R2, TM6SF2, PPDPF, LARP6, CLEC11A, SELENOM, TUBB2A, VASN, DACT2, KCTD8, STC2, CREB3L1, ISLR, VSTM2L, MRAS, EMP3, GPC1, ZG16B, BRSK1, ATXN10, ADAMTSL5, TEAD3, ZNF239, NXPH4,
ATP10A, EMC7, SEZ6L2, C1orf122, MYL9, LCN1, MEIS3, KCTD11, FSTL3, PRAF2, STBD1, RTL8C, GYS1, MXRA8, SMARCD3, BET1L, ASB1, TBC1D10A, TLCD1, NXF3, DRAP1, TMT1B, PCDHGC3, NCDN, HDDC2,
ELOF1, MDGA1, SRM, TGFBR3L, AC234582.1, CMKLR2, DOK4, UBE2U, OXTR, B4GALT4, SH2D4A, GMPPA, COPS7A, CTD-2616J11.11, KDELR3, EFEMP2, IGFBP6, ARHGAP1, KRT33B, CBR1, CDKN2A, KRABD1, CERCAM, SH3RF1, PRR16,
ARID3C, FERMT1, FOXL1, NGF, PIANP, GLI2, EPDR1, DYNLL2, CLCF1, TAGLN, TADA3, MOK, UBE2F, CYB5R1, MXRA7, WDR88, LGALS3BP, TPBG, TFG, MAGEE1, BAIAP2L2, CIMAP1C, MAP6, NIT2, APOA1,
MAPRE3, UFSP1, RAB7B, GIP, RAB34, ARF4, SRXN1, SNX24, GARS1, SEC14L2, MANBAL, PDLIM2, SPRYD3, DERL1, RIN1, SACK1G, GGT7, UAP1, RP11-295K3.1, GKN1, ITM2C, NGEF, VPS25, AC007389.1, ANXA11,
ATP6V1E1, RARG, ZNF469, NT5C, HSPB6, MYADM, SPRED2, S100A11, WSB2, DOK5, VTI1B, UBE2Z, UROS, SWI5, CDC42EP2, TIMP1, COL1A1, FKBP10, FAM86EP, VKORC1, TMEM132E, AP003419.11, HSPB2-C11orf52, HCG4, RP11-29H23.5,
SLC35C1, NENF, GATA6, RGS4, CAMK2N2, HAPLN4, ZNF703, PGRMC2, AL590763.16, LIF, LOX, ATP6V1D, CPA5, ZNF668, MFAP5, IGFBP3, C5orf46, KRT79, PCSK9, ELOVL3, SERPINE2, GSTA1, GS1-259H13.13, INAFM1, ECM1,
MAP3K7CL, TRIM61, GDF10, DAGLB, PLPPR2, DNAAF8, BACE1, LOXL3, EXTL1, GATA4, OR7E38P, NT5C1B, MAGEF1, PTGIS, NDFIP2, GPR150, PCOLCE2, SHISAL1, HABP4, ACTA2, RPS15AP36, SORCS2, GRIN2D, RCN3, SLIT3,
ZNF474, JOSD2, ALG3, GDI1, PAQR9, FAM174A, GLIS2, NAP1L3, IFITM10, CYTH3, NPTN, PLPP7, PEX19, APOM, SUSD4, MFGE8, RRAGA, PACS1, AC098614.2, ATP6V1B1, EPS8L2, TSKU, KCTD5, ZDHHC9, AGPAT2,
UBE2E2, PCDHGA12, RTL9, MLF2, CAPZB, BST1, CCDC192, TIMP3, C12orf75, FMN2, TMEM9B, RNH1, POLR3H, SEMA7A, SPATA9, INA, TSG101, INHA, GPR176, ALDOA, METRN, AL034550.1, RABAC1, GPAA1, PCOLCE,
WFIKKN2, APLP1, MEAK7, SOWAHC, MEIS3P1, SRA1, STYXL1, PRKCD, MSC, NAALADL1, MMP23B, SRPRA, RAB3A, ZNF444P1, MUC13, GFPT2, GKN2, PRDX4, THY1, CERS5, IL11, FOXS1, ADGRB2, ADAM21, IFNWP2
